Organism: Mus musculus
Source: miEAA, miRTarBase mature

microRNAs (3):
mmu-miR-3074-5p, mmu-miR-691, mmu-miR-574-5p

microRNA set: Piezo2
